Glaucoma
Homo sapiens, miEAA, HMDD precursor

microRNAs (26):
- hsa-mir-107
- hsa-mir-143
- hsa-mir-144
- hsa-mir-145
- hsa-mir-149
- hsa-mir-182
- hsa-mir-184
- hsa-mir-19a
- hsa-mir-202
- hsa-mir-205
- hsa-mir-21
- hsa-mir-211
- hsa-mir-22
- hsa-mir-27a
- hsa-mir-29a
- hsa-mir-29c
- hsa-mir-3074
- hsa-mir-30a
- hsa-mir-30d
- hsa-mir-3161
- hsa-mir-4448
- hsa-mir-450a-1
- hsa-mir-451a
- hsa-mir-483
- hsa-mir-486-1
- hsa-mir-93
